Organism: Mus musculus (genes given as human orthologs)
Source: Harmonizome dataset WikiPathways Pathways 2014
Set type: pathway

Genes (46):
EIF4EBP2 EIF2AK1 EIF3A EIF4A2 EIF3F EIF2AK2 EEF1A1 PAIP1 EIF5A EIF5 EIF2B4 EEF1A2 EIF2S2 EIF4G3 EIF3E EEF2 EIF2S3 EIF2B3 EIF2B2 ETF1 EIF3H EIF3J EEF1B2 EEF1D EIF4E
EIF4B EIF3B EIF3G EIF2AK3 EIF4G2 PABPC1 EIF4G1 EIF4EBP1 EIF6 EIF1AX EIF4H EIF4EBP3 EIF4A1 EIF2B5 EEF1G EIF3D EIF3C EEF2K EIF2B1 EIF3I EIF2S1

Gene set: Translation Factors(Mus musculus)
Link: http://www.wikipathways.org/instance/WP307_r79828
